Organism: Homo sapiens
Source: Human Phenotype Ontology gene annotations

Genes with this phenotype in their diseases (31):
- EDNRA (endothelin receptor type A): Cystic fibrosis (ORPHA:586, occasional)
- PIEZO2 (piezo type mechanosensitive ion channel component 2): arthrogryposis- oculomotor limitation-electroretinal anomalies syndrome (OMIM:108145, 2/2)
- SERPINA1 (serpin family A member 1): Cystic fibrosis (ORPHA:586, occasional)
- SLC11A1 (solute carrier family 11 member 1): Cystic fibrosis (ORPHA:586, occasional)
- CFTR (CF transmembrane conductance regulator): Cystic fibrosis (ORPHA:586, occasional); cystic fibrosis (OMIM:219700, 26/39)
- DCTN4 (dynactin subunit 4): Cystic fibrosis (ORPHA:586, occasional)
- CEACAM3 (CEA cell adhesion molecule 3): Cystic fibrosis (ORPHA:586, occasional)
- FCGR2A (Fc gamma receptor IIa): cystic fibrosis (OMIM:219700, 26/39)
- HFE (homeostatic iron regulator): Cystic fibrosis (ORPHA:586, occasional)
- STK36 (serine/threonine kinase 36): ciliary dyskinesia, primary, 46 (OMIM:619436, 1/1)
- CLCA4 (chloride channel accessory 4): Cystic fibrosis (ORPHA:586, occasional)
- HES7 (hes family bHLH transcription factor 7): spondylocostal dysostosis 4, autosomal recessive (OMIM:613686, 1/1)
- ITCH (itchy E3 ubiquitin protein ligase): syndromic multisystem autoimmune disease due to ITCH deficiency (OMIM:613385, 1/1)
- STX1A (syntaxin 1A): Cystic fibrosis (ORPHA:586, occasional)
- SLC26A9 (solute carrier family 26 member 9): Cystic fibrosis (ORPHA:586, occasional)
- RTEL1 (regulator of telomere elongation helicase 1): pulmonary fibrosis and/or bone marrow failure, Telomere-related, 3 (OMIM:616373, 9/11)
- SLC6A14 (solute carrier family 6 member 14): Cystic fibrosis (ORPHA:586, occasional)
- MIF (macrophage migration inhibitory factor): Cystic fibrosis (ORPHA:586, occasional)
- PARN (poly(A)-specific ribonuclease): pulmonary fibrosis and/or bone marrow failure, Telomere-related, 4 (OMIM:616371, 5/8)
- HMOX1 (heme oxygenase 1): Cystic fibrosis (ORPHA:586, occasional)
- TGFB1 (transforming growth factor beta 1): Cystic fibrosis (ORPHA:586, occasional); cystic fibrosis (OMIM:219700, 26/39)
- GCLC (glutamate-cysteine ligase catalytic subunit): Cystic fibrosis (ORPHA:586, occasional)
- NEK10 (NIMA related kinase 10): ciliary dyskinesia, primary, 44 (OMIM:618781, 6/7)
- KCNN4 (potassium calcium-activated channel subfamily N member 4): Cystic fibrosis (ORPHA:586, occasional)
- PABPN1 (poly(A) binding protein nuclear 1): Oculopharyngeal muscular dystrophy (ORPHA:270, frequent)
- DNAH9 (dynein axonemal heavy chain 9): ciliary dyskinesia, primary, 40 (OMIM:618300, 1/4)
- CSF2RA (colony stimulating factor 2 receptor subunit alpha): surfactant metabolism dysfunction, pulmonary, 4 (OMIM:300770, 1/2)
- SLC9A3 (solute carrier family 9 member A3): Cystic fibrosis (ORPHA:586, occasional)
- GSTM3 (glutathione S-transferase mu 3): Cystic fibrosis (ORPHA:586, occasional)
- CEACAM6 (CEA cell adhesion molecule 6): Cystic fibrosis (ORPHA:586, occasional)
- WFDC2 (WAP four-disulfide core domain 2): bronchiectasis and nasal polyposis (OMIM:620984, 9/9)

Phenotype: Reduced forced expiratory volume in one second
An abnormal reduction in the amount of air a person can forcefully expel in one second.
Identifier: HP:0032342
Synonyms: Reduced FEV1
Parent terms: is a Abnormality on pulmonary function testing
